Organism: Homo sapiens
Source: DSigDB
Evidence: PubChem bioassay activity

Targets (10):
- HTR1A (5-hydroxytryptamine receptor 1A)
- TDP1 (tyrosyl-DNA phosphodiesterase 1): Potency 18.8375 uM; Potency 23.715 uM
- CYP3A4 (cytochrome P450 family 3 subfamily A member 4): Potency 12.5893 uM
- DRD2 (dopamine receptor D2)
- HTR1F (5-hydroxytryptamine receptor 1F)
- DRD3 (dopamine receptor D3)
- HTR2A (5-hydroxytryptamine receptor 2A)
- HTR1E (5-hydroxytryptamine receptor 1E)
- HTR1D (5-hydroxytryptamine receptor 1D)
- CHRM4 (cholinergic receptor muscarinic 4)

Compound: quetiapine
